Compound: WAY-638666
Species: Homo sapiens
Database: Probes & Drugs

Targets (13):
- ALDH1A1 (aldehyde dehydrogenase 1 family member A1): biochemical pActivity 4.7
- FTL (ferritin light chain): biochemical pActivity 4.75
- KMT2A (lysine methyltransferase 2A): biochemical pActivity 4.65
- MAPT (microtubule associated protein tau): biochemical pActivity 4.9
- MEN1 (menin 1): biochemical pActivity 4.65
- NFKB1 (nuclear factor kappa B subunit 1): biochemical pActivity 5.77
- NFKB2 (nuclear factor kappa B subunit 2): biochemical pActivity 5.77
- NPC1 (NPC intracellular cholesterol transporter 1): biochemical pActivity 5.95
- PHKA2 (phosphorylase kinase regulatory subunit alpha 2): biochemical pActivity 4.6
- RAB9A (RAB9A, member RAS oncogene family): biochemical pActivity 6.45
- RELA (RELA proto-oncogene, NF-kB subunit): biochemical pActivity 5.77
- RORC (RAR related orphan receptor C): biochemical pActivity 4.45
- SMN1 (survival of motor neuron 1, telomeric): biochemical pActivity 5.05
